# mmu-miR-196a-1-3p

Organism: Mus musculus
Source: DIANA-TarBase v9

Targets supported by HITS-CLIP (1):
- Ddx3y (DEAD box helicase 3, Y-linked)
